Organism: Homo sapiens
Source: Harmonizome dataset GO Biological Process Annotations 2023
Set type: biological process
Association: gene-biological process associations from curated gene annotations
Measurement: association by literature curation

Genes (26):
ABLIM1 ABLIM2 ABLIM3 ARFIP2 ARHGEF4 ARHGEF6 ARHGEF7 CARMIL1 CCDC88A CDH13 CYFIP1 DMTN GOLPH3 ITGB1 KIT P2RY12 PARVB PTPRO RAC1 RHOD S1PR1 SPATA13 SPEF1 SRGAP3 VCL
WHAMM

Gene list: lamellipodium assembly
Formation of a lamellipodium, a thin sheetlike extension of the surface of a migrating cell. (Gene Ontology, GO_0030032)
Link: http://amigo.geneontology.org/amigo/term/GO_0030032
